microRNA: hsa-miR-1909-5p
Species: Homo sapiens
Database: DIANA-TarBase v9

Targets supported by qCLASH (1):
REXO1
